Organism: Mus musculus
Source: miEAA, NPInter mature

microRNAs (8):
mmu-miR-878-3p, mmu-miR-154-3p, mmu-miR-135a-1-3p, mmu-miR-883b-3p, mmu-miR-19a-3p, mmu-miR-140-3p, mmu-miR-290a-3p, mmu-miR-15b-3p

microRNA set: Myh8
